PD232126
Homo sapiens, Probes & Drugs

Targets (4):
- MAPT (microtubule associated protein tau): biochemical pActivity 5.5
- GAA (alpha glucosidase): biochemical pActivity 4.95
- RORC (RAR related orphan receptor C): biochemical pActivity 6.35
- TP53 (tumor protein p53): biochemical pActivity 7.7
